# ANKH

Organism: Homo sapiens
Source: miEAA, miRTarBase mature

microRNAs (21):
- hsa-miR-3924
- hsa-miR-3668
- hsa-miR-20a-5p
- hsa-miR-7852-3p
- hsa-miR-519c-3p
- hsa-miR-1264
- hsa-miR-106b-5p
- hsa-miR-20b-5p
- hsa-miR-519d-3p
- hsa-miR-335-5p
- hsa-miR-4325
- hsa-miR-17-5p
- hsa-miR-93-5p
- hsa-miR-3609
- hsa-miR-526b-3p
- hsa-miR-92a-3p
- hsa-miR-106a-5p
- hsa-miR-4796-3p
- hsa-miR-548ah-5p
- hsa-miR-519b-3p
- hsa-miR-519a-3p
